Organism: Macaca mulatta
Source: Gene Ontology annotations
Aspect: cellular component
Evidence codes: IEA electronic annotation

Genes annotated directly (1):
- MOCS2 (molybdenum cofactor synthesis 2): part of, IEA

GO term: molybdopterin synthase complex
A heterotetrameric protein complex that catalyses sulfur transfer from the sulfur carrier subunit of molybdopterin synthase to precursor Z to synthesize molybdopterin as part of molybdopterin cofactor (Moco) biosynthesis. In E. coli the subunits are MoaE and MoaD; in human, MOCS2B and MOCS2A. Moco biosynthesis and its constituent molecules are evolutionarily conserved.
Identifier: GO:1990140
Synonyms: molybdopterin converting factor complex; MPT synthase complex
Parent terms: is a sulfurtransferase complex
